Organism: Homo sapiens
Source: Rat Genome Database Pathway Ontology annotations
Evidence codes: EXP inferred from experiment; IEA electronic annotation; ISO sequence orthology; TAS traceable author statement

Genes annotated directly (10):
- BDH1 (3-hydroxybutyrate dehydrogenase 1): EXP from SMPDB; TAS PMID:15877199; IEA from KEGG
- OXCT2 (3-oxoacid CoA-transferase 2): IEA from KEGG; ISO PMID:11090426
- ACAT1 (acetyl-CoA acetyltransferase 1): EXP from SMPDB; TAS PMID:15877199; IEA from KEGG
- BDH2 (3-hydroxybutyrate dehydrogenase 2): IEA from KEGG
- ACAT2 (acetyl-CoA acetyltransferase 2): TAS PMID:15877199; IEA from KEGG
- HMGCL (3-hydroxy-3-methylglutaryl-CoA lyase): EXP from SMPDB; TAS PMID:15877199; IEA from KEGG
- OXCT1 (3-oxoacid CoA-transferase 1): EXP from SMPDB; TAS PMID:15877199; IEA from KEGG
- HMGCS1 (3-hydroxy-3-methylglutaryl-CoA synthase 1): IEA from KEGG
- AACS (acetoacetyl-CoA synthetase): TAS PMID:15877199
- HMGCS2 (3-hydroxy-3-methylglutaryl-CoA synthase 2): EXP from SMPDB; IEA from KEGG

Pathway: ketone bodies metabolic pathway
Those metabolic reactions involved in the synthesis, utilization or degradation of ketone bodies. The chemicals acetoacetate, acetone and beta-hydroxybutyrate are collectively known as ketone bodies, although only the first two are ketones. They provide fuel for heart and skeletal muscle and for the brain during starvation. Excessive accumulation of these acidic chemicals leads to dangerous diabetic conditions known as ketoacidosis.
Identifier: PW:0000069
Parent terms: is a fatty acid metabolic pathway
Child terms with annotated genes: ketone bodies biosynthetic pathway (2)
